regulation of neuron death (GO:1901214)
Caenorhabditis elegans, WormEnrichr library GO Biological Process AutoRIF

Set type: genes linked to the term through PubMed papers that mention both

Genes (62):
aak-2, acr-23, akt-1, atfs-1, ced-10, ced-13, ced-3, ced-4, ced-7, ced-9, ceh-30, ceh-34, ces-1, clh-1, cul-1, daf-16, daf-2, dat-1, dop-2, dop-3, egl-1, egl-15, egl-44, egl-46, ero-1,
eya-1, gpb-2, gsa-1, lars-1, lev-10, lig-4, lin-12, lin-14, lin-32, lin-39, mec-10, mec-19, mec-3, mec-4, mec-6, mgl-1, mgl-2, oxi-1, pdk-1, poml-1, rho-1, sel-10, sel-12, sem-4, skp-1,
skr-1, snf-3, spr-4, sptf-3, swip-10, toca-2, tra-1, tsp-17, unc-132, unc-37, unc-86, xol-1
